# AV node cell-bundle of His cell adhesion involved in cell communication (GO:0086072)

Organism: Mus musculus
Source: miEAA, GO Annotations indirect mature

microRNAs (8):
mmu-miR-149-5p, mmu-miR-136-5p, mmu-miR-340-5p, mmu-miR-466l-3p, mmu-miR-338-5p, mmu-miR-694, mmu-miR-541-5p, mmu-miR-362-5p
